# UACC62

Organism: Homo sapiens
Source: Harmonizome dataset BioGPS Cell Line Gene Expression Profiles
Set type: cell line
Association: gene-cell line associations by differential expression of gene across cell lines
Measurement: gene expression by microarray

High expression (674):
LAMA4, SCRG1, CUBN, PCDHB6, CGREF1, ASTN2, AKAP6, TRIM9, SERPINA3, CREB5, SNRPB2, CYP27A1, ARSB, XYLT1, PCDHB11, C1QTNF3, NFKBIE, TNS2, CT55, PLXNB3, FMOD, RNASE1, MAGEA4, TDRD1, LY96,
FABP7, CLCN5, GAS7, LSAMP, P2RX7, BFSP1, ALX1, ITIH5, GIT2, PCDHGA3, FMO4, GAPDHS, FRMD4A, FKBP10, PLEKHA4, PTPN1, SGCD, TENM1, ST3GAL4, BECN1, RXYLT1, DOCK10, LRPAP1, YJU2, ATP8B2,
CC2D1A, RAPGEF4, PMP2, ARNT2, EIF2B2, RO60, POLR2F, PGM1, PDE3B, SNAI1, PEX12, EIF4EBP1, COPB2, GATA4, SRPRB, SNAP23, TMEM87A, CEP170B, ZNF106, GNS, TAF7, RAB7A, MTUS1, PNPLA4, KIN,
COPA, LOC644450, TMED10, SNX1, CNP, ANKS1A, GJB1, GALT, GPM6B, WWTR1, MYO5A, EXTL1, PIGH, INTS9, ICAM1, TRAF3IP2, ST6GAL1, SLC1A4, SASH1, LONP2, MIA, GDF11, S100B, ZC3H7A, AZGP1,
IL13RA2, OLFML3, PTPRZ1, PCDHB3, GHR, TEX41, FARP2, EDA2R, COLGALT2, LOC100507424, RNF125, RXRG, ASB4, TOM1L2, COL9A1, SLC23A2, ART3, TCN1, MMACHC, APOLD1, ITGA10, ST8SIA1, DGKI, FOLH1, MYEF2,
TGFB3, SOD3, ATP10B, MMP16, SAMD4A, SLC6A15, MOSPD2, KLHL20, ARHGAP6, ETFB, ANK3, ETV5, CPM, COL16A1, ITGB3, MYH10, ARMCX6, SPRY4, HERC2, JAM3, GNG12, SGSH, WARS1, PLP1, FAHD2A,
PITPNA, MIA3, FKBP9, ALG6, IL1RAP, RNF7, TTLL4, MRPS18A, ANAPC13, EEF1AKMT3, DDR2, TDRD7, QDPR, SLC26A2, QTRT1, CNPY2, BAX, SEC61A1, ABCA8, CEP350, USE1, NBL1, KCTD15, MAX, ZNF189,
GCAT, TRPM8, RENBP, ADAM23, ROR1, ALOX15B, ARSA, SOX5, PLBD1, GPR19, CST1, ITGA9, MAP2, PKNOX2, FXYD3, RDH8, MGP, STAT2, SRPX2, CDH19, CSGALNACT1, CBLB, COL9A3, PGAP1, SNX10,
GPR37, ELOVL2, ADGRG1, KAT2B, STK10, S100A1, ZNF652, UBA52, CERT1, FYN, MAN2B1, ATG101, ZKSCAN1, KIF3A, SPATA20, CEP63, ETV4, SWAP70, MLEC, LDLRAP1, SCARB1, ZMAT3, LANCL2, ST7, REV3L,
SPTBN1, MAD2L1BP, HTR2C, BIN3, CREBL2, METTL22, TRIB2, HTR2B, TNIK, PTPA, ATP6V1E1, SMPDL3A, NAPA, COA3, TOR1AIP1, AP3D1, ATRN, FOXJ3, PCDHGC3, HSPA8, ERCC4, PRKCD, MTMR8, FCGR2A, CST2,
DSTYK, DNAH9, RLBP1, BEST1, TF, SSX1, EPHA3, RARG, MAGEC1, ASPA, SPPL2B, PI15, APOD, TESK2, CLMN, BCAS3, TRIM48, FOLR2, BAALC, SERPINF1, LYST, CST4, LARGE1, SLC16A4, SOBP,
ZNF557, PMP22, IGF2R, RERE, NR4A2, GSTZ1, PCCB, TXLNA, CALCOCO1, GSK3B, MYO10, BCHE, APOO, DDX24, PHLDB1, CST3, KIAA1549L, KIF16B, EIF3I, RNF130, ARHGEF11, CILK1, MAN2A2, CSPG4, GSN,
SRM, AP3M2, COX5B, NUDT4, RNF31, GLUD2, RAB3GAP2, RNF13, MPG, DNAJC16, P3H1, ARHGEF2, SLC2A10, BCL9, PREP, NPAS1, PTPRG, IL16, MEGF9, PITPNC1, PLSCR4, KIZ, DAAM2, HCG4, HSPB2,
SSX3, MLANA, CPN1, LOC51145, GNG7, CHL1, ENOX1, EGR2, EYA4, SPARCL1, PLA1A, GREB1, PSME3, HRK, TSLIG3A, LZTS1, NDRG1, GIGYF2, FIS1, TMEM131, CD63, ZNF593, NDUFA13, APOBEC3C, PHLPP1,
MAD1L1, PRKCZ, PLAT, ZCCHC24, AP5Z1, ZNHIT1, IFT27, RPL23A, FKBP14, PRAME, TRIP6, SESN1, LAMC1, MAP2K2, FAM86B1, LDHB, ROBO1, PREB, RECK, GOLIM4, ATM, UBXN6, SLC11A2, IFI16, POLB,
C22orf46P, TMEM33, ASCC2, CDC37, EIF3L, IFI35, TMEM255A, SEMA3E, PARN, ANTXR1, PLCB1, TRIP11, SNTB1, PLXNA1, GAD1, PRDX6, NR1H2, MKRN1, GPHN, MPZL1, AP1S2, BCAP29, EMC1, VAT1, MREG,
CRYAB, ASTE1, MAPKBP1, IL1RAPL1, MAGEA10, CAPN3, MMP17, ZNF280A, TYR, ROPN1B, ITM2A, PIP5K1B, LPL, SLC45A2, GAS2, ATP1B3, FNTB, FASTKD4, OPA3, ATIC, ALAD, PIR, ENOX2, PPFIBP1, BST2,
SLC26A4, SERPINE2, INPP5K, CEP112, EHBP1, SDCBP, G6PC3, DOCK4, DDX43, PCOLCE2, PHLDA3, COPE, JAK2, MDH1, COPS7A, ZFYVE16, ATOX1, GPRC5B, ARMC8, LAMA2, GGNBP2, GYPC, VPS41, PLXNB2, COPG1,
ANKFY1, TNFRSF10B, IQCK, CDIPT, IGSF3, HAX1, SLC33A1, RIN3, TBC1D16, TPP1, GNPTAB, ERBB3, DNAJC13, RNF114, ALG3, ADCY1, TYRO3, FYB1, LHX6, HOXD13, ST3GAL6, RAB38, HERC2P3, PGCKA1, PHACTR1,
TNFRSF14, EGR3, CHML, ZNF536, F5, ABTB2, NALF2, SOX10, NR0B1, RNF144A, DEPTOR, MAPK11, BCL2A1, MAGEA5P, STX7, SPTSSA, PDGFRL, INPP5B, GAA, CER1, AP2S1, PDXDC1, MTOR, ZBTB48, SLC5A3,
PARVB, ARMCX3, OPN3, AP1S1, EIF2S2, SLC5A6, SLC4A2, PLOD3, KPTN, TOM1, TRAF4, TMEM260, GAB2, ATP6V1B2, ABCC5, ALDH6A1, ENPP2, INPP5F, GYS1, STAT6, EPRS1, DUSP4, MITF, SARS1, P4HB,
XAF1, SND1, OSTM1, CHAC1, EOGT, MNT, FAM222B, CHPF2, HDLBP, PES1, CBX4, EDNRB, FGF13, BUD31, TMEM214, PCDH7, MRPL24, RPS6KA3, NCLN, HOXC10, ST3GAL5, SRRD, PFDN5, MARF1, DNAAF5,
GGA1, ZMYND8, LRP2, GPR137B, APOC2, RIMBP2, KIAA0513, PLEKHB1, BMP7, CITED1, FAM110B, TBX2, NSG1, H2BC21, KLF9, FBXO7, LRRC23, TRPV2, TTC19, PEPD, KIRREL1, SLC6A8, PHGDH, TBL2, PGM3,
DDT, MIF, BRSK2, STAT3, NUPR1, ZC3H4, FKBP11, PSAT1, RETREG1, ITPKB, ATR, UGP2, BACE2, TRMT1, TNFAIP6, TIMM44, BAMBI, AGK, XPNPEP2, CTSK, HK2, DIP2C, MAPRE3, PLCD1, IARS1,
TCF25, IFI6, LGALS3, ALG12, COG5, CAPRIN2, NMD3, PJA2, DDX17, ASB9, PLPP3, PACSIN2, MAGI2, CABIN1, FLRT3, BACH1, SERINC3, UBB, LIMS1, UROD, MAGEA1, EMILIN1, CHPT1, MFAP3L, NINJ2,
RTP4, DCT, MAN1C1, TMEM8B, FAM86C1P, SORBS2, PRRX1, AFF4, QTMAN, NAGPA, KANK1, M6PR, HPS5, ZFX, RABAC1, TRAK2, HSPA4, VIPR2, MRPL3, BNC2, ZEB2, NDUFB7, EPHX2, SPSB1, PRKD1,
SRPX, STX16, CAVIN3, BRD4, PSMD8, GRHPR, PYGB, HSPA2, ATG14, ATP1A1, ETV1, MRPS22, EIF3G, EPHB1, PRR7, APP, MAN1A2, GSS, EIF3B, DHX58, THTPA, WASF2, PWP1, RAB1A

Low expression (514):
TACC3, WDR6, CEP55, CKAP2, CCNB2, BUB1B, HJURP, MAD2L1, CDKN2D, TMEM106C, NUSAP1, DCK, CKS1B, NEK2, DEK, PRC1, H2AZ1, SMC4, EZR, CDC20, TPX2, NEMP1, GCLM, DNAJC9, CDK1,
HMMR, TPGS2, DR1, JADE1, KRT6B, ARMH3, KIF14, KIF4A, GGH, CDC45, USP1, QRICH1, FOXM1, HMGB2, MAP3K4, MED4, MELK, IL9R, CCNA2, TRIP13, F11, RNF208, CKS2, DDR1, RBBP8,
PRLH, KIF11, BARD1, ENOPH1, FANCI, DCLRE1A, CENPU, NCAPG2, WEE1, RFC3, ABRAXAS2, KIF20A, ACADM, TUBGCP3, BUB3, DLGAP5, RAD54L, FBXO5, PARPBP, ANXA7, DTYMK, NHERF1, DONSON, NUP155, HMGN4,
NSD2, TTK, ZWINT, CENPA, RRM1, SPAG5, SFMBT1, BIRC5, ATAD2, EFL1, CDCA8, HNRNPH3, DEPDC1, BUB1, EXOSC9, ZWILCH, ZDHHC6, YWHAQ, CHEK1, NDC80, OR1F1, ANP32B, CENPM, OARD1, TBC1D10B,
BRPF1, PBK, ARL6IP1, HMGB3, MLN, H4C3, CDCA3, DDX50, FANCG, CTNNAL1, RABGGTB, HADH, LRRC40, SDC1, KIF18A, TTC39A, TFDP1, SMNDC1, SPC25, KIF18B, LIAS, ISOC1, PEX13, KIF23, PLEKHG3,
OIP5, ASPM, ARHGAP33, ECT2, HYI, ERCC6L, TRMT11, TTC13, NELFB, CDC25C, PPA1, TMPO, ELF2, GLE1, TOP2A, PITPNM1, RSRC2, PHF11, HMGN1, KIF2C, CD38, FECH, AURKB, CPSF7, FN3KRP,
SLC38A1, TBP, SKA1, ELF4, HPF1, SPSB3, YTHDC1, TRIM8, NUDT15, GMNN, ASF1B, GINS2, AURKA, STIL, PCLAF, CSE1L, SAP30L, NAGA, C6orf62, XPO1, RMI1, DDX46, TK1, SPDL1, E2F8,
RAB8A, LSM6, FIRRM, EZH2, NT5DC2, POLD3, ANXA11, TDP2, COQ2, NCAPG, DBF4, NUP107, MTMR12, AIMP1, WAPL, UBE2C, CEP76, CDKN3, UPF3A, DCUN1D2, LPCAT4, FANCE, YWHAH, CTAGE9, RFC5,
MCUB, RACGAP1, CASP7, GTSE1, RAD50, RRM2, CKAP5, TRMT5, NFATC2IP, IPO5, HNRNPD, YEATS4, PPP2R1B, FXYD6, CDC42EP1, KCNQ3, SHOC2, GAS6, DHFR, NECTIN2, SLC35A3, AKTIP, BRCA1, PXMP2, PPP1CB,
SHCBP1, RFC1, CENPF, PLA2G15, NAA16, MCM4, MTF2, DSN1, ROCK1, KATNA1, RAD51AP1, ABCA2, CCNB1, NUP54, TRIM21, HMGN2, LMNB1, H2AX, RTN3, RAD21, CNOT8, BCL10, THOC1, MYL6, NT5C2,
ORC6, CDKN2AIP, GNAI3, CDC7, MAP2K1, GMIP, NET1, FZD2, CEMP1, MKNK2, KLF10, SLC25A23, NME6, NUP153, TMA7, SMARCA5, SMC2, POLR2D, PTTG3P, PGAM1, KIF20B, RBM22, CDK8, JMJD1C, ABCA7,
KIF22, CHUK, PPP4R1, MKI67, THEMIS2, PRSS53, HACD2, PRPF4, RTCA, SETD2, NSMCE4A, URB2, PLK1, PTPRU, RHOA, HARS2, HNRNPDL, MCM7, STMN1, PTTG1, PPA2, CNNM3, SLK, PLAAT4, MTF1,
KPNA2, LGALS8, TENT4A, GLUL, CRYZ, NUP85, KRAS, SMC3, PRR14, RWDD3, UBE2D1, NFYB, TAGLN2, C2CD3, ABCD3, C1QL1, GNG4, MICB, PPP4C, PRODH, MEAK7, PTEN, RFC4, ANP32E, EXOSC8,
HMGB1, KBTBD11, OGA, UBE2D3, PPP2CA, NUDT1, SIRT1, ABHD3, RUBCN, SGTA, ARHGAP10, TBC1D31, P4HTM, RPA3, ARGLU1, PSMA4, ADK, HSPA14, WBP4, GNB1L, TDP1, FEN1, NMB, ANKHD1, MBD2,
UBE2D2, TBC1D2B, ARL3, ING2, FUBP1, PODXL, PKN2, PCNP, TCF3, SLC25A37, DAO, SLBP, AUH, THOC6, NAE1, AFF1, MSH2, MICU2, POMT1, CNOT6, TIPIN, TUBA4A, CEP43, HMGB3P1, SYNJ2,
CD2AP, TYMS, BANP, PTMA, CYB5R4, STXBP2, EIF4E, MDC1, TAGLN, PSIP1, RECQL4, YME1L1, ESPL1, ACTB, DDAH1, TRAPPC10, CBFB, PIMREG, ZCCHC8, PSMC3IP, GPSM2, GINS1, JAG2, TIMELESS, MIS18A,
SEPHS1, PRDX2, VCPKMT, ALDH2, PRR11, CISD1, TPP2, GADD45B, ANAPC10, KLHDC4, SNRPA1, NHLRC2, BCORL1, CCNE2, GTF2IRD1, TMEM223, PPP3CA, CUL4A, PHACTR2, SIRT7, USP36, ANKLE2, HNRNPH1, ORC2, DOC2B,
CIT, SSX2IP, SAC3D1, PRIM2, DYNC1LI1, RB1, CASP8AP2, MAN2A1, CHAF1B, IFT25, BLM, SUMO2, SHLD2, KCTD9, MUS81, RPUSD2, ENO2, METTL4, EVA1B, PCID2, NASP, ZNF217, ANXA2P1, DNTTIP2, PFN1,
TRIM37, GTPBP8, TTLL7, MED20, SUCLA2, PPIH, ICOSLG, NBEAL2, MCM2, PARD6A, DRAP1, HNRNPC, XPO6, TMOD3, DOCK9, RPS6KB2, BRD3, TROAP, GNG5, POTEKP, RMC1, NAA35, MRPS10, NUP133, DIDO1,
HPS6, TIMM17B, C10orf88, TUSC2, SLC29A1, KYAT3, MAPK14, AP1AR, ILRUN, EHMT1, CLCF1, KIF15, RUSC1, NOC3L, BORA, CDC42EP4, ZNF443, KIF5B, ZBTB35, BICRAL, CDKN2C, POLA2, PSMD7, TNFAIP8, PAWR,
NEK1, VBP1, CBX1, NAP1L4, SLC66A2, IFNGR1, PRIM1, USP3, JMJD7, WDR7, CYTH1, CST7, MCL1, IDE
